Organism: Homo sapiens
Source: DisGeNET, curated associations
Class: Pathologic Function

Associated genes (24):
- AHR (aryl hydrocarbon receptor): score 0.30; CTD; 1 papers
- APOB (apolipoprotein B): score 0.30; CTD; 1 papers
- APOE (apolipoprotein E): score 0.30; CTD; 1 papers
- ATP7B (ATPase copper transporting beta): score 0.30; CTD; 1 papers
- BCL3 (BCL3 transcription coactivator): score 0.30; CTD; 1 papers
- CETP (cholesteryl ester transfer protein): score 0.30; CTD; 1 papers
- NR5A2 (nuclear receptor subfamily 5 group A member 2): score 0.30; CTD; 1 papers
- HP (haptoglobin): score 0.30; CTD; 1 papers
- LDLR (low density lipoprotein receptor): score 0.30; CTD; 1 papers
- LEPR (leptin receptor): score 0.30; CTD; 2 papers
- LPL (lipoprotein lipase): score 0.30; CTD; 1 papers
- PLTP (phospholipid transfer protein): score 0.30; CTD; 1 papers
- PPARA (peroxisome proliferator activated receptor alpha): score 0.30; CTD; 1 papers
- PPARG (peroxisome proliferator activated receptor gamma): score 0.30; CTD; 1 papers
- NECTIN2 (nectin cell adhesion molecule 2): score 0.30; CTD; 1 papers
- DNAH11 (dynein axonemal heavy chain 11): score 0.30; CTD; 1 papers
- PEX11A (peroxisomal biogenesis factor 11 alpha): score 0.30; CTD; 1 papers
- VNN1 (vanin 1): score 0.30; CTD; 1 papers
- TOMM40 (translocase of outer mitochondrial membrane 40): score 0.30; CTD; 1 papers
- ANGPTL4 (angiopoietin like 4): score 0.30; CTD; 1 papers
- MACO1 (macoilin 1): score 0.30; CTD; 1 papers
- ABCG5 (ATP binding cassette subfamily G member 5): score 0.30; CTD; 1 papers
- NEIL1 (nei like DNA glycosylase 1): score 0.30; CTD; 1 papers
- KLF14 (KLF transcription factor 14): score 0.30; CTD; 1 papers

Disease: Dyslipoproteinemias
UMLS: C0598784
